GTEx eQTL 2025
Organism: Homo sapiens
Source: Harmonizome
Significance values for all gene-SNP pairs testing likelihood that SNP affects gene expression

CD151 (chr11_833668_C_T_b38; SNP on Chromosome 11 (Genotype Tissue Expression, rs7924806))
DHRS4L2 (chr14_23967302_T_C_b38; SNP on Chromosome 14 (Genotype Tissue Expression, rs200393732))
SPMIP7 (chr7_50118003_T_C_b38; SNP on Chromosome 7 (Genotype Tissue Expression, rs2366032))
GABRR1 (chr6_89216896_C_T_b38; SNP on Chromosome 6 (Genotype Tissue Expression, rs12192394))
SEC61G (chr7_54785805_T_C_b38; SNP on Chromosome 7 (Genotype Tissue Expression, rs1316951))
SLC35D1 (chr1_67056937_C_T_b38; SNP on Chromosome 1 (Genotype Tissue Expression, rs7553230))
ATP6V1E2 (chr2_46536759_T_C_b38; SNP on Chromosome 2 (Genotype Tissue Expression, rs35178974))
RMDN1 (chr8_86329685_T_C_b38; SNP on Chromosome 8 (Genotype Tissue Expression, rs2953510))
CPSF1 (chr8_144397883_C_T_b38; SNP on Chromosome 8 (Genotype Tissue Expression, rs2977834))
TMEM80 (chr11_680647_A_C_b38; SNP on Chromosome 11 (Genotype Tissue Expression, rs11246262))
WDR6 (chr3_48732873_C_T_b38; SNP on Chromosome 3 (Genotype Tissue Expression, rs11715713))
XKR9 (chr8_70696936_T_C_b38; SNP on Chromosome 8 (Genotype Tissue Expression, rs76156096))
NUDT2 (chr9_34338554_AC_A_b38; SNP on Chromosome 9 (Genotype Tissue Expression, rs11307361))
NUP54 (chr4_76133462_C_T_b38; SNP on Chromosome 4 (Genotype Tissue Expression, rs11730822))
PILRB, PILRA (chr7_100315523_G_T_b38; SNP on Chromosome 7 (Genotype Tissue Expression, rs113387325))
PSMD13 (chr11_237875_C_T_b38; SNP on Chromosome 11 (Genotype Tissue Expression, rs7481993))
EXOC3 (chr5_475293_T_G_b38; SNP on Chromosome 5 (Genotype Tissue Expression, rs11745923))
ZNG1A (chr9_158701_A_C_b38; SNP on Chromosome 9 (Genotype Tissue Expression, rs2992844))
CLDN23 (chr8_8701891_C_G_b38; SNP on Chromosome 8 (Genotype Tissue Expression, rs11776987))
RBM6 (chr3_50008613_G_T_b38; SNP on Chromosome 3 (Genotype Tissue Expression, rs2353586))
SRD5A1 (chr5_6637082_C_T_b38; SNP on Chromosome 5 (Genotype Tissue Expression, rs508415))
LYNX1 (chr8_142806152_G_T_b38; SNP on Chromosome 8 (Genotype Tissue Expression, rs11774823))
DECR2 (chr16_408556_C_T_b38; SNP on Chromosome 16 (Genotype Tissue Expression, rs4984874))
PYROXD1 (chr12_21466331_C_A_b38; SNP on Chromosome 12 (Genotype Tissue Expression, rs9669340))
FOXE1 (chr9_97837211_C_T_b38; SNP on Chromosome 9 (Genotype Tissue Expression, rs4743135))
ADD2 (chr2_70668109_C_A_b38; SNP on Chromosome 2 (Genotype Tissue Expression, rs55945301))
TTF2 (chr1_117061948_C_T_b38; SNP on Chromosome 1 (Genotype Tissue Expression, rs3767774))
ENOSF1 (chr18_685797_C_T_b38; SNP on Chromosome 18 (Genotype Tissue Expression, rs2847329))
CORIN, NFXL1 (chr4_47831278_C_T_b38; SNP on Chromosome 4 (Genotype Tissue Expression, rs6823698))
PLEKHG3 (chr14_64708646_A_C_b38; SNP on Chromosome 14 (Genotype Tissue Expression, rs1998120))
